# maturation of 5.8S rRNA

Organism: Caenorhabditis elegans
Source: Gene Ontology annotations
Aspect: biological process
Evidence codes: IBA biological aspect of ancestor

Any process involved in the maturation of a precursor 5.8S ribosomal RNA (rRNA) molecule into a mature 5.8S rRNA molecule.

Genes annotated directly: involved in, IBA (6):
- C16A3.6 (Protein MAK16 homolog)
- eif-6 (Eukaryotic translation initiation factor 6)
- F29A7.6 (Protein F29A7.6)
- mtr-4 (mRNA transport homolog 4)
- Y51H7C.7 (Nuclear nucleic acid-binding protein C1D)
- Y6B3B.9 (C2H2-type domain-containing protein;TRAM domain-containing protein)

Further genes annotated to more specific terms (31):
- ZK1127.5 (putative RNA 3'-terminal phosphate cyclase-like protein)
- crn-4 (3'-5' exonuclease crn-4)
- crn-3 (Exosome complex component 10 homolog)
- rps-21 (Small ribosomal subunit protein eS21)
- M02B7.2 (Exonuclease domain-containing protein)
- bop-1 (Ribosome biogenesis protein BOP1 homolog)
- W09C5.1 (Ribosome biogenesis protein NSA2 homolog)
- ZK792.5 (Nucleolar protein 9)
- F57B10.8 (Activator of basal transcription 1)
- F30A10.9 (PIN domain-containing protein)
- rpl-37.2 (Large ribosomal subunit protein eL37)
- H06I04.3 (Putative rRNA methyltransferase;rRNA methyltransferase)
- exos-9 (Exosome complex component RRP45)
- exos-7 (Ribosomal RNA-processing protein 42)
- exos-1 (Exosome complex component CSL4 homolog)
- F54C9.9 (Protein KRI1 homolog)
- exos-2 (Exosome complex component RRP4 homolog)
- wdr-12 (Ribosome biogenesis protein WDR12 homolog)
- lpd-7 (Pescadillo homolog)
- popl-1 (Ribonucleases P/MRP protein subunit popl-1)
- F53E10.6 (RRP15-like protein)
- nol-9 (Polynucleotide 5'-hydroxyl-kinase nol-9)
- exos-8 (Ribosomal RNA-processing protein 43)
- T02H6.1 (WD_REPEATS_REGION domain-containing protein)
- rpl-37.1 (Ribosomal protein L37)
- eri-1 (3'-5' exonuclease eri-1)
- exos-3 (Exosome complex component RRP40)
- Y54E5B.2 (WD_REPEATS_REGION domain-containing protein)
- rrsr-1 (Ribosome biogenesis regulatory protein homolog)
- F44G4.1 (Brix domain-containing protein F44G4.1)
- R02D3.8 (Exonuclease domain-containing protein)

Identifier: GO:0000460
Parent terms: is a rRNA processing
Child terms with annotated genes: maturation of 5.8S rRNA from tricistronic rRNA transcript (SSU-rRNA, 5.8S rRNA, LSU-rRNA) (31)
